# ZNF860 (zinc finger protein 860)

Organism: Homo sapiens
Source: ChEA3 tissue library, other lower GI
Content: genes co-expressed with the factor in samples of this tissue

Co-expressed genes (300):
LIPI, PABPC5, MAP10, ALKBH8, ZBED8, ZNF816-ZNF321P, ZNF816, SEPTIN14, TRIM60P18, ERI1, RP11-724O16.1, RP11-562I5.1, RP11-814E24.3, ZNF658B, SPIN3, TMEM167A, RP3-468K18.6, TLCD4-RWDD3, RP11-722G7.1, RP4-800G7.3, RP11-611L7.2, CATSPERE, FOXD4L5, VN1R83P, CTD-2062F14.2,
RP11-562I5.2, ERLEC1P1, OSTCP1, SYCP2, RP13-210D15.8, AC008914.1, RP11-258C19.4, TAF1A, RP11-488L18.4, RP11-397J20.1, SLC16A14, TRMT13, CFAP91, UBE2Q2, PRMT6, CTD-2561J22.2, IFT80, RP11-242D8.2, RP11-458F8.1, RP11-110I1.5, ZNF878, YWHAZP4, CTD-2623N2.3, PIGW, ZNF569,
SPCS3, RP11-517P14.7, YAP1, ERVFRD-3, DYNLT2, BNIP3P17, DCD, ZNF670, GTF2A1, SPATA2P1, RP11-255H23.5, DDX6, NBEAP3, BMS1P16, NOXRED1, VPS26A, EIF3EP1, PRKRA, SMIM17, ZNF726, MTND5P28, OOSP1P2, AC069282.6, ZNF682, AC008746.5,
OCLM, RP11-478C6.6, MYBL1, VN1R81P, CTC-493P15.2, B3GALNT1, MTND6P21, TRIM23, AC011043.2, AC011841.1, ZNF721, AC087350.1, RP11-326C3.16, RP1-7G5.5, POLR3G, C5orf24, TAS2R20, NAA16, RBAK, SOCS4, ARL6, ZNF624, CPEB1, ANKRD18EP, RP11-694O4.1,
ZRANB2, ZFP69, GRIN3A, STAM2, RP11-382D8.3, MTATP6P26, DSCC1, SNX16, THNSL1, RANP4, AL109927.1, GOLGA8J, CTD-2331H12.5, NAP1L5, ZFP2, RP11-573M3.3, ORC2, CARNMT1, CCDC85A, PCDHA6, TIGD7, BBS10, CUL5, FGFR1OP2, POLR2KP1,
PSMD12, SMC5, GPR135, RP11-390G14.1, JRKL, ZBTB6, LRRC39, RP11-463D19.2, PURB, PTGES3P2, RP11-686D22.3, C2orf69, RP11-526D8.11, CYYR1, NXT2, ZNF107, ARL14EP, PCNP, DPY19L2P4, DCAF17, DENND6A, RP11-1365D11.1, SPIN4, SNRNP48, AACSP1,
SRSF10, EIF1AX, RP11-603J24.9, SET, PAIP1P1, WDR35, ELOCP19, SLC68A2P, MIS12, SFPQ, SLC22A16, PDE6C, GLMN, RP3-382I10.7, ZNF239, CHIC1, GOLGA8CP, CTAGE7P, EMC2, C18orf54, RP11-728K20.1, ACTR2, RPL31P52, AGGF1P2, EIF4EP1,
TAF13, LRRC70, HTR1F, RP11-365F18.6, PMS1, MFAP3L, NMD3P1, ZNF595, POLK, RAB6C-AS1, G2E3, CNTNAP3P1, RAD23B, MAGOH2P, ARL13A, AC079753.4, RP11-797H7.1, RP11-210N13.1, FAM199X, CALM2P2, ZNF117, ZNF770, DPY19L2P1, SPRTN, C21orf91,
CBR4, EFCAB7, ZNF781, AC073415.2, ZNF510, ZBTB33, RP11-678L1.1, TUBE1, RP11-30L15.4, GTF2IP9, ZBTB26, MOSMO, EPM2AIP1, ETAA1, GORAB, BMI1, IPO7, ZNF614, CCDC83, RP11-521C10.1, SLC25A36, CTDSPL2, BNIP3P39, CHORDC1, ZNF702P,
PPWD1, ZNF727, RANBP6, CCNJ, TRA2A, ZNF732, RAB11FIP2, TMEM263, AC007000.10, CTD-2542C24.14, CCDC82, BCLAF1, SCML2P2, SYNCRIP, HNRNPA3, ZNF449, HMGB1, FERRY3, DIMT1, RP11-155G14.5, MTERF3, FMR1, ZNF253, CEPT1, TICAM2,
ZNF137P, MBLAC2, DENR, TAS2R10, MAK16, MAP9, RP11-64D22.1, SLC25A32, RSL24D1P11, RP11-379B18.1, PRPF40A, BAG4, MSTN, TTC14, BRMS1L, FGF8, RP11-454L9.2, MTX3, CTD-2248H3.1, GRPEL2, RP11-586E1.1, RP11-474D14.2, ZMYM5, GTF2H2C_2, KLRA1P,
HNRNPU, RNF146, PATE2, ZNF529, RAB18, CTB-16J4.1, ZNF260, ZNF354C, MTND3P10, L3MBTL3, RP1-39G22.4, RP11-585F1.6, GABPA, ABC14-864958H18.2, FCF1P2, RP11-295H24.3, MICU2, ZNF404, CTC-471J1.10, POLI, RP11-160C18.2, ZNF354A, ZNF92, AEBP2, SAMD3
